Organism: Homo sapiens
Source: miEAA, miRWalk Organs mature

microRNAs (2):
hsa-miR-7-5p, hsa-miR-10b-5p

microRNA set: Schwann Cells
